Organism: Caenorhabditis elegans
Source: WormBase anatomy annotations

Genes expressed here (5):
- hcp-3 (Histone H3-like centromeric protein hcp-3): uncertain, WBPaper00005281
- hlh-1 (Myoblast determination protein 1 homolog): WBPaper00001358; WBPaper00002044 | enriched, WBPaper00061340
- egl-20 (Protein Wnt): WBPaper00038522 | enriched, WBPaper00061340
- pha-1 (F-box domain-containing protein;FTH domain-containing protein): WBPaper00002047
- cwn-1 (Protein Wnt-1): WBPaper00038522 | enriched, WBPaper00061340

Genes expressed here: enriched, WBPaper00061340 (297):
dhs-4, pat-10, T05G5.1, sgcb-1, T13H5.1, twk-18, T22H2.4, sup-12, Y69E1A.4, ttr-16, dlc-1, clec-12, M03E7.1, Y43F8B.1, ikb-1, clec-264, alh-8, F44E5.3, tmd-2, Y38F1A.1, F48F5.6, fbxb-99, K11D12.7, del-6, ZC21.6,
hsp-12.1, unc-112, F23F1.6, gcp-2.1, D2063.1, myo-3, cex-1, F46C5.6, ins-37, F44E5.15, egl-5, madd-2, gta-1, Y60A3A.21, F54D5.17, Y9C2UA.1, tlp-1, mec-5, ZC449.5, unc-87, Y73E7A.3, ttr-36, micu-3, pcp-5, C30G4.4,
Y41E3.6, D2045.9, cey-1, csq-1, atf-4, vab-8, D1086.8, pfn-3, mlc-2, memb-2, hsp-12.2, F46H5.3, K08C7.6, K08E7.8, F08G2.8, act-4, spv-1, snai-1, Y71H2B.4, pck-2, ceh-99, agxt-1, dpf-2, tnt-3, fbxa-72,
lec-5, unc-97, Y71F9AR.2, C07D10.1, glh-3, twk-13, D1079.1, D1022.5, flp-10, mnp-1, F44B9.2, ttr-25, gsnl-1, cest-16, twk-28, nhl-1, T02G5.14, F42H10.3, lbp-2, gon-2, F19C7.8, Y69E1A.5, dim-1, icl-1, test-1,
W03G11.3, vab-15, mab-3, lin-12, act-3, cor-1, gana-1, unc-15, psa-3, pcyt-2.2, zipt-16, ugt-29, R151.1, T21B10.4, ttr-17, unc-105, inx-18, unc-49, F08G2.7, cpn-3, srab-4, T10G3.1, ceh-76, lev-1, H12D21.9,
ces-2, Y56A3A.7, ttn-1, epi-1, Y82E9BR.20, tag-278, F13G3.10, stn-2, ZC247.2, F07H5.13, unc-44, emb-9, C44B12.3, lipl-7, sgca-1, lect-2, hpo-28, clik-1, grl-22, mlc-3, T12D8.9, deb-1, Y102E9.5, M04F3.5, ZC373.3,
lev-11, C46C2.6, glb-1, ost-1, Y97E10AR.2, nta-1, gei-15, F21D9.4, lron-8, F36F2.1, nrf-5, tns-1, Y45F10B.13, clec-233, asd-2, F08F3.10, F20D6.10, Y73F8A.26, unc-120, D1086.12, C49A1.10, mtcl-1, nas-39, tmc-2, let-2,
ptr-12, K08C7.7, E01G6.2, CD4.1, unc-54, acr-15, rsu-1, acs-16, pat-6, M7.12, W04A8.5, sdz-31, F48C5.2, Y32F6A.5, gpd-3, pqn-24, DH11.2, set-30, F22E12.1, asns-1, hil-5, W05F2.4, nob-1, ndx-1, E01G4.5,
H31G24.3, ttr-35, ketn-1, zig-1, T02C1.1, ref-1, D2092.4, igcm-2, twk-8, F53F10.1, sri-19, exc-5, dhp-2, unc-68, T13C2.3, Y45G5AM.6, R04B5.6, fbxc-24, srx-118, T09B4.8, tag-196, ckk-1, pqn-62, C28A5.1, php-3,
Y82E9BR.6, Y37D8A.2, vab-7, upb-1, K07E8.6, endu-1, ttr-6, F57G12.1, exl-1, zig-7, mig-17, tni-1, C05D9.3, set-18, ttr-24, C50F2.4, F19C7.3, dmd-3, C29F5.1, twk-31, bro-1, K08H2.4, mom-2, F21C10.7, pvf-1,
Y71A12B.12, R03E9.2, F21H7.3, C32E12.4, mlp-1, mlc-1, ZK822.1, ZK1240.3, mig-6, plr-1, R09D1.13, pat-2, unc-98, pat-3, Y55F3BR.6, spon-1, nekl-2, act-1, M60.4, T25E12.6, npr-11, cnt-2, rnt-1, spp-15, ZC84.7,
unc-95, slc-17.8, zig-12, cpna-2, C46C11.3, sgn-1, mup-2, M03D4.4, mig-14, C08F1.11, F13H10.5, pat-9, unc-89, lgc-34, F41B4.1, glb-11, C44B12.9, zig-6, pbo-5, unc-82, pxn-2, F53B2.5

Structure: Cappppv
Embryonic cell of pedigree Cappppv.
Identifier: WBbt:0006337
Parent terms: is a body wall muscle cell from C lineage; is a embryonic cell; is a VML muscle
